Gene list: Microcystic adnexal carcinoma
Species: Homo sapiens
Database: Enrichr library Rare Diseases AutoRIF ARCHS4 Predictions
Set type: genes associated with a disease
Resource: https://amp.pharm.mssm.edu/geneshot/

Genes (200):
ABHD17C ACTN4 ADAM15 ADCY6 ADGRF4 ADIPOR2 AKT1 ALDH3B2 ALS2CL AOC1 APH1A ARHGEF16 ARHGEF5 ATP8B1 B3GNT3 BAIAP2L1 BICDL2 BTNL3 CANT1 CAPN1 CAPN5 CBLC CD2AP CD9 CDC42BPB
CDC42BPG CDC42EP1 CDC42EP5 CDH1 CDH17 CDH3 CDX1 CENPB CEP170B CGN CHP2 CLCA1 CLCA2 CLCA4 CLDN1 CLDN3 CLDN4 CLDN7 CLRN3 CLTB CLUH CNNM4 CNOT12 COL17A1 CTNNA1
CTNND1 DAB2IP DAG1 DDR1 DSC2 DSC3 DSG2 DSP EHF EIF4G1 ELF3 ELMO3 ENTPD8 EPCAM EPHA2 EPN3 EPS8L2 EPS8L3 ERBB3 ESRP1 ESRP2 ESRRA EVPL FABP1 FAM120A
FAM3D FCGBP FERMT1 FLNB FUT3 FXYD3 GALNT3 GANAB GGT6 GIPC1 GJB3 GJB5 GNA11 GNG12 GPA33 GPR15LG GPR87 GRHL3 GUCY2C HDGF HNRNPUL1 HR HSD11B2 HSPB1 IFFO2
INAVA INF2 IRF6 ISX ITGA3 ITPR3 JUP KIAA1671 KLF5 KRT19 LAD1 LGALS3BP LGALS4 LIMA1 LMNA LMNB2 LRRC59 LSR LYPD8 MAL2 MALL MGAT4B MISP MLEC MST1R
MTMR11 MUC13 MYH14 MYO1C MYO1D MYO5B MYOF NBL1 NECTIN1 NECTIN4 NET1 NEURL1B NHERF4 NHSL3 NIBAN2 NXPE4 PERP PHGR1 PKP3 PLCB3 PLEKHG6 PLS1 PLXNB2 POF1B PROM2
PRR15 PRR15L PRSS22 PRSS8 PSMD3 PTPRF PTPRK RAB25 RAD23B RARG RHOC RRBP1 S100A14 S100A16 SACK1G SACK1H SCNN1A SCRIB SDC1 SDC4 SDCBP2 SEC61A1 SEMA3F SEMA4B SERINC2
SERPINB5 SFN SLC26A2 SLC26A3 SLC27A4 SLC9A1 SLC9A2 SLC9A3 SNX33 SPINT1 SSH3 ST14 STK24 TACSTD2 TFCP2L1 TINAGL1 TJP3 TM9SF3 TMEM54 TNS4 TRIM29 TSPAN8 VDR ZDHHC5 ZG16
